GO term: sno(s)RNA processing
Species: Schizosaccharomyces pombe
Database: Gene Ontology annotations
Description: Any process involved in the conversion of a primary snoRNA family RNA transcript into a mature snoRNA (eukaryota) or sRNA (archaea).
Identifier: GO:0043144
Parent terms: is a RNA processing; is a sno(s)RNA metabolic process
Child terms with annotated genes: intronic snoRNA processing (4); sno(s)RNA 3'-end processing (11); box C/D sno(s)RNA processing (7); box H/ACA sno(s)RNA processing (1); snoRNA 2,2,7-trimethylguanosine (TMG) capping (1)
Aspect: biological process
Evidence codes: IMP mutant phenotype

Genes annotated directly (2):
- mtl1 (exosome RNA helicase subunit Mtl1): involved in, IMP PMID:24210919
- red1 (protein Red1): involved in, IMP PMID:24210919

Further genes annotated to more specific terms (16):
- cbf5 (pseudouridylate synthase Cbf5)
- cti1 (Cut3-interacting exosome subunit Cti1)
- fib1 (fibrillarin)
- mtr3 (exosome complex component mtr3)
- pac1 (double-strand-specific ribonuclease Pac1)
- pop23 (Rnase P/MRP subunit)
- pop6 (protein Pop6)
- pop7 (Rnase P/MRP subunit Pop7)
- pop8 (RNase P and RNase MRP subunit Pop8)
- rrp4 (exosome subunit Rrp4)
- rrp40 (exosome subunit Rrp40)
- rrp41 (exosome 3'-5' phosphorolytic exoribonuclease Rrp41)
- rrp46 (exosome subunit Rrp46)
- rrp6 (exosome 3'-5' exoribonuclease subunit Rrp6)
- seb1 (poly(A)site selection protein Seb1)
- SPOM_SPBC4.02C (rRNA methyltransferase)
